phagocytic vesicle (GO:0045335)
Caenorhabditis elegans, WormEnrichr library GO Cellular Component 2018

Set type: genes annotated to a Gene Ontology cellular component

Genes (17):
- atg-18 (Autophagy-related protein 18)
- ccz-1 (Vacuolar fusion protein CCZ1 homolog)
- ced-1 (Cell death abnormality protein 1)
- ced-6 (Cell death protein 6)
- dyn-1 (Dynamin)
- E04F6.4 (PLD phosphodiesterase domain-containing protein)
- epn-1 (ENTH domain-containing protein)
- lmp-1 (LAMP family protein lmp-1)
- lst-4 (PX domain-containing protein;Sorting nexin lst-4)
- piki-1 (Phosphatidylinositol 3-kinase piki-1)
- rab-14 (Ras-related protein Rab-14)
- rab-5 (small monomeric GTPase)
- rab-7 (Ras-related protein Rab-7a)
- snx-1 (PX domain-containing protein)
- snx-6 (PX domain-containing protein;Sorting nexin/Vps5-like C-terminal domain-containing protein)
- unc-108 (Ras-related protein Rab-2)
- Y51A2D.13 (PLD phosphodiesterase domain-containing protein)
